Gene set: Spondylocarpotarsal synostosis syndrome
Species: Homo sapiens
Database: Enrichr library Rare Diseases AutoRIF ARCHS4 Predictions
Set type: genes associated with a disease
Resource: https://amp.pharm.mssm.edu/geneshot/

Genes (200):
FHL1, SERPINF2, PHKA1, TNNI2, SRL, SGCA, VGLL2, RYR1, MYOM3, LRRC39, CFL2, COQ8A, MYO18B, PLPP7, KLHL38, TNNT1, SMPX, MYH8, SYPL2, UNC45B, FBXO40, FXYD1, CACNA1S, ANKRD2, LRRC20,
LDB3, APOBEC2, LMOD2, CORO6, H6PD, ASB5, RP5-966M1.6, AMPD1, PDLIM3, MAP4, TNNI1, PROB1, PRKAG3, CACNG1, LRRC2, HSPB2-C11orf52, ADSS1, TRDN, SYNPO2L, SLN, RPL7P3, JPH2, MYBPC1, SYNPO, MYOM2,
CLCN1, FHL3, SGCG, TPM2, DUSP29, FYCO1, CH17-472G23.4, MSS51, FILIP1L, CCDC9B, MYOM1, STAC3, HSPB6, PGAM2, SPEG, TMEM38A, HJV, ATP2A2, CA3, PRKACA, XIRP2, SCN4A, HSPB2, SHISA4, ATP1B4,
MYADML2, ACTN2, BIN1, PFKFB1, CLIC5, ITIH3, MYOZ1, MYBPC2, RAPSN, NT5C1A, CHRNG, CHRND, ENO3, MYL11, JPH1, LRRC14B, KIF13A, MYOT, DHRS7C, AC013461.1, ANKRD23, FITM1, DES, LAMB2, TTN,
STYXL2, PEBP4, CSRP3, CAVIN4, MYLK2, LMO7, GAMT, TCEA3, SMYD1, CAND2, C10orf71, PRR32, CASQ1, ATP2A1, TNNT3, YBX3, CMYA5, RRBP1, KIF1C, TMOD4, MYOG, LDHD, ACTN3, SH3BGR, TNNC1,
CAV3, STBD1, SLC20A2, TXLNB, TEAD1, COX6A2, NEB, DCAF6, KLHL41, SEMA6C, AGL, NFE2L1, SMTNL1, OBSCN, ACTA1, SMCO1, GYS1, DUSP13B, PACSIN3, APOH, MYOZ3, SETD7, SLC12A4, MYO18A, ABRA,
PERM1, KLHL31, PPDPFL, SVIL, HSPB8, PPP1R3A, MYH1, KLHL40, MYPN, NID1, CAP2, CRAT, MAMSTR, NRAP, ALDH4A1, CKM, RBM24, CKMT2, USP13, UCP3, MB, TBX15, RP11-451G4.2, TMEM52, SMTNL2,
TCAP, YIPF7, F2, KCNJ12, ASB2, PPP1R3C, OPTN, ASB10, RPL3L, TRIM54, HDLBP, MYF6, ART1, PGM1, LMCD1, CALML6, MYH2, RP11-766F14.2, FBP2, MYL1, TACC2, PYGM, TNNC2, SRPK3, ALPK3
